Disease: reading disorder
Species: Rattus norvegicus
Database: Rat Genome Database disease ontology annotations
Description: A learning disability involing difficulty reading resulting primarily from neurological factors which affect any part of the reading process.
Identifier: DOID:13365
Synonyms: reading disorders
Parent terms: is a learning disability
Child terms with annotated genes: dyslexia (26)
Evidence codes: ISO sequence orthology

Genes annotated directly (1):
- Cntnap2 (contactin associated protein 2): susceptibility, ISO PMID:21165691

Further genes annotated to more specific terms (26):
- Kcnb1 (potassium voltage-gated channel subfamily B member 1)
- Kcnh1 (potassium voltage-gated channel subfamily H member 1)
- Prickle2 (prickle planar cell polarity protein 2)
- Nexmif (neurite extension and migration factor)
- Phip (PHIP subunit of CUL4-Ring ligase complex)
- Dnaaf4 (dynein axonemal assembly factor 4)
- Stim1 (stromal interaction molecule 1)
- Kcna1 (potassium voltage-gated channel subfamily A member 1)
- Chrna4 (cholinergic receptor nicotinic alpha 4 subunit)
- Nr2f1 (nuclear receptor subfamily 2, group F, member 1)
- Pcdh19 (protocadherin 19)
- Trrap (transformation/transcription domain-associated protein)
- Trmu (tRNA mitochondrial 2-thiouridylase)
- Ncan (neurocan)
- Dnah11 (dynein, axonemal, heavy chain 11)
- Dscam (DS cell adhesion molecule)
- Drd4 (dopamine receptor D4)
- Orai1 (ORAI calcium release-activated calcium modulator 1)
- Stx1b (syntaxin 1B)
- Frmd5 (FERM domain containing 5)
- Ankrd11 (ankyrin repeat domain 11)
- Slc6a3 (solute carrier family 6 member 3)
- Foxp2 (forkhead box P2)
- Brwd3 (bromodomain and WD repeat domain containing 3)
- Dcdc2a (doublecortin domain containing 2a)
- Nsd1 (nuclear receptor binding SET domain protein 1)
